Organism: Mus musculus
Source: miEAA, miRWalk GO mature

microRNAs (8):
mmu-miR-124-3p, mmu-miR-181a-5p, mmu-miR-223-3p, mmu-miR-297a-5p, mmu-miR-30e-5p, mmu-miR-324-3p, mmu-miR-340-5p, mmu-miR-362-5p

microRNA set: GO0007205 protein kinase c activating g protein coupled receptor signaling pathway
